Organism: Homo sapiens
Source: miEAA, NPInter mature

microRNAs (7):
hsa-miR-100-5p, hsa-miR-1226-3p, hsa-miR-331-3p, hsa-miR-342-3p, hsa-miR-361-3p, hsa-miR-615-3p, hsa-miR-744-3p

microRNA set: NOP2
